Organism: Arabidopsis thaliana
Source: Gene Ontology annotations
Aspect: biological process
Evidence codes: IBA biological aspect of ancestor; IDA direct assay; IEA electronic annotation; IMP mutant phenotype

Genes annotated directly (11):
- ARV1 (ARV1 family protein): acts upstream of or within, IMP PMID:16725371
- LOH2 (LAG1 homologue 2): involved in, IDA PMID:21666002; IDA PMID:21883234
- AT4G10060 (Beta-glucosidase, GBA2 type family protein): acts upstream of or within, IDA PMID:31819005
- SPHK2 (Diacylglycerol kinase family protein): involved in, IDA PMID:21330371; IMP PMID:22275366; IEA
- SPP1: acts upstream of or within, IDA PMID:21910031
- LAG1 (TRAM, LAG1 and CLN8 (TLC) lipid-sensing domain containing protein): involved in, IDA PMID:21666002; IDA PMID:21883234
- LAG13 (LAG1 longevity assurance-like protein): involved in, IDA PMID:21666002; IDA PMID:21883234
- ARV2 (Arv1-like protein): acts upstream of or within, IMP PMID:16725371
- SPHK1 (sphingosine kinase 1): involved in, IDA PMID:21330371; IMP PMID:22275366; IEA
- EPC1 (Nucleotide-diphospho-sugar transferases superfamily protein): acts upstream of or within, IMP PMID:27895225
- CER10 (3-oxo-5-alpha-steroid 4-dehydrogenase family protein): acts upstream of or within, IMP PMID:15829606 | involved in, IBA

Genes annotated directly: involved in, IEA (12):
- AT2G19880 (Nucleotide-diphospho-sugar transferases superfamily protein)
- AT3G48790 (Pyridoxal phosphate (PLP)-dependent transferases superfamily protein)
- ATCES1 (Alkaline phytoceramidase (aPHC))
- DPL1 (dihydrosphingosine phosphate lyase)
- LCB1 (long-chain base1)
- LCB2 (long chain base2)
- LCBK1 (long-chain base (LCB) kinase 1)
- LCBK2 (Diacylglycerol kinase family protein)
- SAG18 (senescence associated gene 18)
- SPT1 (serine palmitoyltransferase 1)
- TSC10A (NAD(P)-binding Rossmann-fold superfamily protein)
- TSC10B (NAD(P)-binding Rossmann-fold superfamily protein)

Further genes annotated to more specific terms (31):
- ACD5 (Diacylglycerol kinase family protein)
- AT1G01230 (ORMDL family protein)
- AT1G07380 (Neutral/alkaline non-lysosomal ceramidase)
- AT1G18720 (ER membrane protein, putative (DUF962))
- AT1G26200 (TRAM, LAG1 and CLN8 (TLC) lipid-sensing domain containing protein)
- AT1G33700 (Beta-glucosidase, GBA2 type family protein)
- AT1G43580 (Sphingomyelin synthetase family protein)
- AT1G74440 (ER membrane protein, putative (DUF962))
- AT1G75000 (GNS1/SUR4 membrane protein family)
- AT2G38010 (Neutral/alkaline non-lysosomal ceramidase)
- AT3G06460 (GNS1/SUR4 membrane protein family)
- AT3G06470 (GNS1/SUR4 membrane protein family)
- AT3G24180 (Beta-glucosidase, GBA2 type family protein)
- AT4G32272 (Nucleotide/sugar transporter family protein)
- AT5G04500 (glycosyltransferase family protein 47)
- AT5G42000 (ORMDL family protein)
- AT5G49900 (Beta-glucosidase, GBA2 type family protein)
- AT5G58980 (Neutral/alkaline non-lysosomal ceramidase)
- AtIPCS1 (Inositol phosphorylceramide synthase 1)
- AtIPCS2 (Inositol phosphorylceramide synthase 2)
- AtIPCS3 (Inositol phosphorylceramide synthase 3)
- DES-1-LIKE (fatty acid desaturase family protein)
- FAH1
- FAH2 (fatty acid hydroxylase 2)
- HOS3-1 (GNS1/SUR4 membrane protein family)
- PAS2 (Protein-tyrosine phosphatase-like, PTPLA)
- PGSIP6 (plant glycogenin-like starch initiation protein 6)
- SBH1 (sphingoid base hydroxylase 1)
- SBH2 (sphingoid base hydroxylase 2)
- SLD1
- SLD2

GO term: sphingolipid metabolic process
The chemical reactions and pathways involving sphingolipids, any of a class of lipids containing the long-chain amine diol sphingosine or a closely related base (a sphingoid).
Identifier: GO:0006665
Synonyms: sphingolipid metabolism
Parent terms: is a lipid metabolic process
Child terms with annotated genes: ceramide metabolic process (27); inositol phosphoceramide metabolic process (1); glycosphingolipid metabolic process (6); sphingolipid biosynthetic process (40); sphingolipid catabolic process (10); sphingoid metabolic process (14)
